immunodeficiency 73c with defective neutrophil chemotaxis and hypogammaglobulinemia
Mus musculus, Alliance of Genome Resources disease annotations

A combined immunodeficiency characterized by onset of recurrent infection in early childhood, impaired neutrophil chemotaxis, decreased B cells, hypogammaglobulinemia, and other variable features that has material basis in homozygous or compound heterozygous mutation in the RAC2 gene on chromosome 22q12.

Identifier: DOID:0112062
Synonyms: IMD73C; immunodeficiency 73C
Parent terms: is a autosomal recessive disease; is a combined immunodeficiency
Evidence codes: IEA electronic annotation

Associated genes (1):
- Rac2 (Rac family small GTPase 2): implicated via orthology, IEA based on RAC2 (Hsa)
